PMC9597514-mmc2.xlsx-UP FC 2-Table S1 Differential Expression Analysis Of A549-ORF7a Vs A549 Cells Related To Figure 3 And Figure S2
Homo sapiens, Enrichr library Rummagene signatures

Study: PMC9597514
Set type: gene sets mined from supplementary tables of open-access papers
Resource: https://rummagene.com/

Labelled up (344):
CIDEC RTN4RL2 MARK1 KHDRBS3 KCNQ5 ARSI VEGFC NR1H4 CTNNA2 ATRNL1 FGB ULBP3 CPS1 RBP4 ITGB6 SEC14L2 ADGRG5 QRFPR UGT1A9 BRINP1 UGT2B4 KCNJ16 UGT2B28 SLC16A6 TMEM163
GPC6 CEND1 RFTN1 PDE3A ITIH2 FAM110B NR3C2 PCDH10 LAD1 CNTNAP2 FOXQ1 FSTL4 CXCL2 PALS2 DLC1 UGT8 TOX PPARGC1A ADCY1 WDR88 AKR1C2 CXCL3 NTRK3 CRISPLD1 DPP4
S100A2 EBF3 FST MN1 UGT1A10 TDRD1 CMPK2 GBP2 MAL2 ABCB1 CFI F12 ADGRG1 SPX SHH CD24 ISLR2 GRIK2 IRX2 EVA1A CXCL12 SP8 UGT1A6 LRAT ARSG
UGT1A7 NCKAP5 EPHB6 RERG CLVS1 TRIB2 BCL2L11 NRXN3 RADX TOMM5 TMEM215 EN1 MAN1A1 TMEM233 UGT2B17 TRPS1 CCDC181 SYK F13B CTTNBP2 SPOCK3 PGBD5 GLB1L3 EDIL3 DOK6
CLDN2 CREB5 ACADL TFCP2L1 MORC4 ITIH5 TLL1 GABRE PITPNM3 PTPRG ACKR3 NLGN1 ULBP1 EPHA4 SLC43A1 ABLIM3 CDK14 IL15 AKR1C4 FOXP1 RUNX1 KCNA2 SDC2 SERPINB8 SYT6
TMEM37 HLF TNFAIP6 TYMP SLCO5A1 CHGA MMP16 DCP1B PALMD SLC17A3 SLC7A2 TMEM47 VCAN FOXS1 NEK10 NTS KCNIP3 TSPAN7 HPDL GLIPR2 BMP2 MAF P4HA3 LTBP1 POU3F3
SLC6A15 GAL3ST1 IRF8 IGFBP1 ULBP2 ANKRD22 PCSK1 TRABD2B PGM5 TENM3 NETO1 CLSTN3 HS6ST2 PPP2R2B RUNX2 MUC5AC PPP1R14C FOS DCDC2 CPVL PDLIM7 FKBP7 SLCO1B3 OR51E2 NMU
NPBWR1 ADAMTS9 IGFBP4 CBLN2 AGT FAM167A PCK1 GPR27 AKR1C3 SERPINB3 FAM86B1 CDH6 ASB4 LHFPL4 TNC DCLK1 EPAS1 NTAN1 NALF1 CA9 SERPINE1 BNC2 RASGRF2 CCSER1 ADAMTS16
RNF43 GCNT1 ETNPPL PRSS12 RAET1E SAMD11 BAAT GLI3 PTHLH GBP1 KCNJ2 RAPGEF5 SLC16A7 GRID1 IGFN1 TSPAN8 PARP8 CNR1 PDE10A NPNT VGF PTPRD JPH1 CLIC6 FGF12
ONECUT1 PDK4 EPHB2 SULT1C2 UGT2B11 KCNE4 PRODH2 METRNL KCNN2 CYP7B1 PMEPA1 OLFML3 USH1C ADAM12 KCNJ6 ID2 RIMS2 MROH2A MT1X AKR1C1 FCRLB HHIP PTPRO DCAF11 RSPO3
UNC5D LYPD1 UGT2B7 PRKCI DMBX1 LSM14A PRXL2B CISH CLSTN2 OR51E1 INAFM2 COL11A1 NR1D2 ZHX2 CAMKK1 ZNF608 GABRQ WNT5A UGT2B10 NKD1 TNIK TBC1D2 HES1 A1CF TLR4
UGT1A1 ST6GALNAC3 SYT9 GJD3 RAET1L FAM86B2 TMEM158 APBB1IP AGBL3 GBP3 RAET1G ROS1 EFNB2 ANXA10 TM4SF4 DOCK8 FGFR2 RGS2 SLCO1B1 F2 PALM2AKAP2 MT2A CXCL1 CA13 NEFL
MCC SERPINB4 DPYSL5 LANCL3 SGCA IGFBP3 CAMK2A HEY2 CYRIA PABPC4L SMOC1 RNF128 CACNA1D PIEZO2 GPX1 SDK1 EEF2KMT IL12A LPL IL7R CADPS2 F2RL1 TEX15 SFRP4 IL11
SLC17A1 OGDHL FES UGT2B15 SNAP25 UGT1A8 REEP1 NPY5R CCDC178 CCDC198 GRID2 SHISAL1 SERPINB7 GABRA5 NPY1R FRG1 FABP6 SLCO1B7 ETS2
